pyridoxal kinase activity
Candidozyma auris, Gene Ontology annotations

Catalysis of the reaction: ATP + pyridoxal = ADP + pyridoxal 5'-phosphate.

Identifier: GO:0008478
Parent terms: is a kinase activity; is a phosphotransferase activity, alcohol group as acceptor
Aspect: molecular function
Evidence codes: IEA electronic annotation

Genes annotated directly: enables, IEA (4):
B9J08_001827, B9J08_005378, CJI97_002488, CJI97_005461
